Organism: Homo sapiens
Source: Harmonizome dataset GWASdb SNP-Disease Associations
Set type: disease
Association: gene-disease associations by manual GWAS curation
Measurement: genetic association by data aggregation from genome-wide association and other genetic association studies

Genes (119):
- TOMM40 (translocase of outer mitochondrial membrane 40)
- PRNP (prion protein (Kanno blood group))
- ABCA7 (ATP binding cassette subfamily A member 7)
- CRHR1 (corticotropin releasing hormone receptor 1)
- SNCA (synuclein alpha)
- MS4A6A (membrane spanning 4-domains A6A)
- CLU (clusterin)
- PPP1R12B (protein phosphatase 1 regulatory subunit 12B)
- CD2AP (CD2 associated protein)
- SLC2A13 (solute carrier family 2 member 13)
- CHN2 (chimerin 2)
- ANK3 (ankyrin 3)
- CCDC62 (coiled-coil domain containing 62)
- ZBTB38 (zinc finger and BTB domain containing 38)
- CSMD2 (CUB and Sushi multiple domains 2)
- CPEB4 (cytoplasmic polyadenylation element binding protein 4)
- MFHAS1 (multifunctional ROCO family signaling regulator 1)
- SERPINA1 (serpin family A member 1)
- CR1 (complement C3b/C4b receptor 1 (Knops blood group))
- PCSK6 (proprotein convertase subtilisin/kexin type 6)
- CSMD1 (CUB and Sushi multiple domains 1)
- PDE6C (phosphodiesterase 6C)
- SERPINF2 (serpin family F member 2)
- EPHX1 (epoxide hydrolase 1)
- MORC1 (MORC family CW-type zinc finger 1)
- MYO5A (myosin VA)
- SLC12A9 (solute carrier family 12 member 9)
- SHISA6 (shisa family member 6)
- LRRC4C (leucine rich repeat containing 4C)
- OCA2 (OCA2 melanosomal transmembrane protein)
- FRA10AC1 (FRA10A associated CGG repeat 1)
- MBTPS2 (membrane bound transcription factor peptidase, site 2)
- BMAL2 (basic helix-loop-helix ARNT like 2)
- UGT2B7 (UDP glucuronosyltransferase family 2 member B7)
- ANKMY2 (ankyrin repeat and MYND domain containing 2)
- CTNNA2 (catenin alpha 2)
- HTT (huntingtin)
- GRIK2 (glutamate ionotropic receptor kainate type subunit 2)
- DAGLA (diacylglycerol lipase alpha)
- DZANK1 (double zinc ribbon and ankyrin repeat domains 1)
- ANO4 (anoctamin 4)
- COL23A1 (collagen type XXIII alpha 1 chain)
- CPQ (carboxypeptidase Q)
- NCK2 (NCK adaptor protein 2)
- GAS7 (growth arrest specific 7)
- NXPH2 (neurexophilin 2)
- IL40 (interleukin 40)
- MCHR2 (melanin concentrating hormone receptor 2)
- SRPK1 (SRSF protein kinase 1)
- LARP6 (La ribonucleoprotein 6, translational regulator)
- GRK5 (G protein-coupled receptor kinase 5)
- CHST11 (carbohydrate sulfotransferase 11)
- LY86-AS1 (LY86 antisense RNA 1)
- LHFPL5 (LHFPL tetraspan subfamily member 5)
- RBMS3 (RNA binding motif single stranded interacting protein 3)
- PLCXD3 (phosphatidylinositol specific phospholipase C X domain containing 3)
- IL18R1 (interleukin 18 receptor 1)
- SLC9A4 (solute carrier family 9 member A4)
- WIPF3 (WAS/WASL interacting protein family member 3)
- ADAMTS12 (ADAM metallopeptidase with thrombospondin type 1 motif 12)
- ZNF415 (zinc finger protein 415)
- ULK4 (unc-51 like kinase 4)
- ITPKB (inositol-trisphosphate 3-kinase B)
- NOC3L (NOC3 like DNA replication regulator)
- GABBR2 (gamma-aminobutyric acid type B receptor subunit 2)
- SEC13 (SEC13 homolog, nuclear pore and COPII component)
- SCHIP1 (schwannomin interacting protein 1)
- DNAJC24 (DnaJ heat shock protein family (Hsp40) member C24)
- TAF5L (TATA-box binding protein associated factor 5 like)
- BACH2 (BACH transcriptional regulator 2)
- SLC6A13 (solute carrier family 6 member 13)
- PALM2AKAP2 (PALM2 and AKAP2 fusion)
- RBM11 (RNA binding motif protein 11)
- HIP1 (huntingtin interacting protein 1)
- CAMK2D (calcium/calmodulin dependent protein kinase II delta)
- PROM1 (prominin 1)
- NPAS3 (neuronal PAS domain protein 3)
- SQOR (sulfide quinone oxidoreductase)
- ADA2 (adenosine deaminase 2)
- TESPA1 (thymocyte expressed, positive selection associated 1)
- SCAI (suppressor of cancer cell invasion)
- NRXN3 (neurexin 3)
- MAPK4 (mitogen-activated protein kinase 4)
- ANO3 (anoctamin 3)
- IPCEF1 (interaction protein for cytohesin exchange factors 1)
- IL1RAP (interleukin 1 receptor accessory protein)
- RBFOX1 (RNA binding fox-1 homolog 1)
- SLIT1 (slit guidance ligand 1)
- CACNA1E (calcium voltage-gated channel subunit alpha1 E)
- MTMR7 (myotubularin related protein 7)
- C2CD2 (C2 calcium dependent domain containing 2)
- KIF20B (kinesin family member 20B)
- SCGB1D2 (secretoglobin family 1D member 2)
- CORIN (corin, serine peptidase)
- KLHL7 (kelch like family member 7)
- MVK (mevalonate kinase)
- RUBCN (rubicon autophagy regulator)
- ITFG1 (integrin alpha FG-GAP repeat containing 1)
- BANK1 (B cell scaffold protein with ankyrin repeats 1)
- PANK1 (pantothenate kinase 1)
- ELP1 (elongator acetyltransferase complex subunit 1)
- SETBP1 (SET binding protein 1)
- ZFPM2 (zinc finger protein, FOG family member 2)
- ADAM22 (ADAM metallopeptidase domain 22)
- GP6 (glycoprotein VI platelet)
- ROPN1 (rhophilin associated tail protein 1)
- BCAT1 (branched chain amino acid transaminase 1)
- RGS7 (regulator of G protein signaling 7)
- PKNOX2 (PBX/knotted 1 homeobox 2)
- RPGRIP1L (RPGRIP1 like)
- ZNF74 (zinc finger protein 74)
- NTRK3 (neurotrophic receptor tyrosine kinase 3)
- ECPAS (Ecm29 proteasome adaptor and scaffold)
- PCDHGB4 (protocadherin gamma subfamily B, 4)
- ANK2 (ankyrin 2)
- CATSPERD (catsper channel auxiliary subunit delta)
- TCF4 (transcription factor 4)
- LAMA3 (laminin subunit alpha 3)
- SYT1 (synaptotagmin 1)

Gene set: prion disease
A group of genetic, infectious, or sporadic degenerative human and animal nervous system disorders associated with abnormal PRIONS. These diseases are characterized by conversion of the normal prion protein to an abnormal configuration via a post-translational process. In humans, these conditions generally feature DEMENTIA; ATAXIA; and a fatal outcome. Pathologic features include a spongiform encephalopathy without evidence of inflammation. The older literature occasionally refers to these as unconventional SLOW VIRUS DISEASES. (From Proc Natl Acad Sci USA 1998 Nov 10;95(23):13363-83) (Experimental Factor Ontology, EFO_0004720)
Link: http://jjwanglab.org/gwasdb/gwasdb2/gwasdb2/go_trait/DOID:649
